Organism: Drosophila melanogaster
Source: Gene Ontology annotations
Aspect: molecular function
Evidence codes: IDA direct assay; IEA electronic annotation; IMP mutant phenotype

Genes annotated directly (1):
- Gart (GART trifunctional enzyme): enables, IDA PMID:3080748; IMP PMID:3086869; IEA

GO term: phosphoribosylglycinamide formyltransferase activity
Catalysis of the reaction: 10-formyltetrahydrofolate + N1-(5-phospho-D-ribosyl)glycinamide = tetrahydrofolate + N2-formyl-N1-(5-phospho-D-ribosyl)glycinamide.
Identifier: GO:0004644
Parent terms: is a hydroxymethyl-, formyl- and related transferase activity
